# CD4+ T cell, Lung, Non-small Cell Lung Cancer

Organism: Homo sapiens
Source: CellMarker 2.0
Tissue: Lung
Condition: Non-small Cell Lung Cancer

Marker genes (2):
- CD3D (CD3 delta subunit of T-cell receptor complex): experiment (PMID 34804043)
- CD4 (CD4 molecule): experiment (PMID 34804043)

Cell Ontology: CL:0000624
Papers: Single-Cell RNA Sequencing Reveals the Heterogeneity of Tumor-Associated Macrophage in Non-Small Cell Lung Cancer and Differences Between Sexes. Frontiers in immunology 2021 (PMID 34804043)
